MBD3 (methyl-CpG binding domain protein 3)
Homo sapiens, ChEA3 tissue library, lung

Content: genes co-expressed with the factor in samples of this tissue

Co-expressed genes (300):
UBE2M, CABLES2, C1orf94, AMMECR1L, ZNF536, RPS4XP3, C1orf159, GLIS1, AP000357.4, BTBD2, PAPOLB, SAMD1, GOT1, TPRN, CLGN, ATG4A, YY2, ALG3, RP11-435I10.4, RP11-133K1.1, MRTO4, TTC8, CNOT6, TCF3, LLGL1,
CENPB, WIZ, AP3D1, SMARCD3, RABL6, ZNF605, ANKS6, PFAS, TMEM233, COX6A1P2, PRR22, COX15, GNA11, PAQR7, PLD4, SESN2, CTB-50L17.10, ACOT7, RP11-112J1.1, MND1, KHSRP, GPAT3, GTF2F1, RP11-34P1.1, CARM1,
ZC3H8, RP11-74C1.2, KLF16, SGTA, FUT2BP, KIF4A, TCP1, NACC1, GOLGA8G, TRIP6, FBXL19, LMNB2, SRR, CCNF, NT5DC2, INO80B, HMGB1P8, MEX3D, NELFB, ZC3H18, RANGAP1, INCENP, NOP14, SCAF1, PIK3R2,
ATAD3A, PALB2, THOP1, PPP2R3B, RUMY2, TAF1, ZNF503, CALCB, TUBB3, ADO, ZNF768, MLLT1, SFPQ, EPN1, FBXL8, ZNF358, STK25, SPINDOC, U2AF2, PLK1, MAP2K2, EOLA2, GPRIN1, LMNB1, AVEN,
ANO8, PTMS, SENP3, POLR3E, TARM1, GIPC1, TRIM28, NCOA5, DAPK3, ZDHHC8, ZMYND19, EEF2, CTXN1, PLA2G5, POLD4, RBM15B, SOX12, ZFYVE19, PDAP1, DOHH, SLC2A4RG, RNF40, PPP1R14B, TBC1D10B, MAZ,
UCHL1, ZNF598, TNPO2, TMEM201, UPF1, CHAF1A, MGAT4B, LIMK1, CAPN15, HIRA, SAP130, BCAR1, LRFN4, HOMER3, LONP1, SCRIB, CD2BP2, PRKAG2, UBXN6, MCM5, SYMPK, CNP, CCDC9B, RAB1B, ZNF865,
MLF2, LRRC47, GNB2, PTBP1, STK11, NLGN2, CLUH, TRAF7, ARMC6, AP2A1, DBN1, FSCN1, IRAK1, ZNF48, SLC27A4, LRRC59, SMARCA4, ZNF787, ZBTB12, MPPE1, REXO1, POLRMT, RASD2, YKT6, ERCC2,
RPS3AP44, PES1, ICMT, KLC2, PLCB3, SGO2, RP11-819M15.2, RPS6KA4, TMEM250, PPP1R37, NPDC1, DNAJC5, FZD2, RPL15P2, DDX54, CORO1B, RIMKLA, PKN1, PELP1, NAT14, ELAVL1, TELO2, FJX1, FGD1, TOR4A,
ILF3, ADAM29, REPIN1, CHST14, CIZ1, RPUSD1, SLC18B1, RP11-111H13.1, FOXM1, MEGF8, AURKA, EIF5A, TCOF1, RAVER1, PCNX3, RUSC1, AKT1S1, SLC4A2, ZNF205, DYNC2I2, SMARCB1, SMUG1, KEAP1, MCM7, DVL1,
HNRNPL, KIF18B, TUBB, TRMT61A, ENTR1, RP11-889L3.1, SMPD4, SCYL1, RCC1L, TSEN34, EVI5L, PSMD2, CCDC106, CHMP4B, ARHGDIA, SLC25A22, GOSR2, DRG2, TUBGCP2, ZNF512B, CPSF4, CDC34, MVB12A, KCNJ12, MTA2,
HCFC1, UHRF1, PCGF2, CDT1, CSNK1G2, EIF4H, KIF7, METRN, ZNF282, PTPA, EIF4G1, INTS3, PHLDB3, PPP1R12C, MIER2, NCDN, SPRTN, TEDC2, ABCF1, SAPCD2, BAG6, CDC37, INTS1, MAP7D1, ZNF777,
RUMY1, FZD9, DVL2, NR2F6, USP22, B3GALT6, CFAP74, RAB35, SSRP1, TTLL12, BOP1, SLC35E4, MED22, TAF5L, TSEN15, LRRC45, MYPOP, HNRNPAB, STRN4, CAD, DCAF15, PTOV1, HNRNPA0, TAOK2, EIF1AX
